# cell fate commitment

Organism: Bos taurus
Source: Gene Ontology annotations
Aspect: biological process
Evidence codes: IBA biological aspect of ancestor; IEA electronic annotation; ISS sequence or structural similarity

The cellular developmental process by which a cell establishes the intrinsic character of a cell or tissue region irreversibly committing it to a particular fate.

Genes annotated directly (4):
- PRDM1 (PR/SET domain 1): involved in, IEA
- PPARG (peroxisome proliferator activated receptor gamma): involved in, ISS
- SHH (sonic hedgehog signaling molecule): involved in, IEA
- PROX2 (prospero homeobox 2): involved in, IEA

Genes annotated directly: involved in, IBA (18):
GATA5 GATA2 GATA4 WNT16 GATA3 GATA1 WNT8A WNT7A GATA6 WNT11 WNT10A WNT2 WNT5A WNT8B WNT4 WNT6 WNT10B WNT1

Further genes annotated to more specific terms (51):
MYL2, TBR1, NOTCH3, MYT1L, ID2, APC, IRF4, TBX18, SIX2, EDN1, LOC101905453, TBX6, MTOR, DHH, PRDM12, EDNRA, A0A3Q1M683, TBX20, MYOD1, EPOP, PROX1, POU4F1, TBX22, TBX10, MESP1,
TBX21, LY9, STAT3, ARHGEF2, SOX17, LEO1, OLIG2, IL6, CTR9, DLL1, ASCL1, EOMES, IHH, ATOH7, ISL2, HOXA11, MEF2C, MNX1, TBX2, ISL1, LMO4, CHRD, BATF, CTSV, RHOA,
PAF1

Identifier: GO:0045165
Parent terms: is a cellular developmental process; part of cell differentiation
Child terms with annotated genes: cell fate specification (28); cell fate determination (6); T cell lineage commitment (11); mesenchymal cell fate commitment (1); glial cell fate commitment (1); eosinophil fate commitment (2); muscle cell fate commitment (2); cell-cell signaling involved in cell fate commitment (1); myoblast fate commitment (1); neuron fate commitment (15); stem cell fate commitment (2); asymmetric neuroblast division (1); cell fate commitment involved in pattern specification (1); cell fate commitment involved in formation of primary germ layer (7); cardiac cell fate commitment (2); epithelial cell fate commitment (3)
